Organism: Homo sapiens
Source: Harmonizome dataset GeneRIF Biological Term Annotations
Set type: biological term
Association: gene-biological term associations from literature-supported statements describing functions of genes
Measurement: association by literature curation

Genes (17):
- ADRA2A (adrenoceptor alpha 2A)
- CALHM1 (calcium homeostasis modulator 1)
- CNR1 (cannabinoid receptor 1)
- CSF2RA (colony stimulating factor 2 receptor subunit alpha)
- GCG (glucagon)
- GNAT3 (G protein subunit alpha transducin 3)
- INS (insulin)
- LEP (leptin)
- LEPR (leptin receptor)
- PYY (peptide YY)
- REEP2 (receptor accessory protein 2)
- SLC6A3 (solute carrier family 6 member 3)
- TAS1R1 (taste 1 receptor member 1)
- TAS1R2 (taste 1 receptor member 2)
- TAS1R3 (taste 1 receptor member 3)
- TAS2R31 (taste 2 receptor member 31)
- TAS2R43 (taste 2 receptor member 43)

Set: sweet
